Organism: Pseudomonas aeruginosa PAO1
Source: Gene Ontology annotations
Aspect: molecular function
Evidence codes: IBA biological aspect of ancestor; IEA electronic annotation; IMP mutant phenotype

Genes annotated directly (12):
- cc4 (cytochrome C4): enables, IBA
- ccoN1: enables, IMP PMID:14763990; IEA
- ccoN2: enables, IMP PMID:14763990; IEA
- ccoO1: enables, IMP PMID:14763990
- ccoO2: enables, IMP PMID:14763990
- ccoP1: enables, IMP PMID:14763990; IBA
- ccoP2: enables, IMP PMID:14763990; IBA
- ccoQ1: enables, IMP PMID:14763990
- ccoQ2: enables, IMP PMID:14763990
- nosZ (nitrous-oxide reductase): enables, IEA
- PA2482 (cytochrome C): enables, IBA
- pvcD (paerucumarin biosynthesis protein PvcD): enables, IBA

Genes annotated directly: contributes to, IBA | enables, IEA (10):
coIII, coxA, coxB, cyoA, cyoB, cyoC, norB, PA0521, PA1856, PA4133

GO term: cytochrome-c oxidase activity
Catalysis of the reaction: 4 Fe(II)-[cytochrome c] + O2 + 8 H+(in) = 4 Fe(III)-[cytochrome c] + 2 H2O + 4 H+(out).
Identifier: GO:0004129
Synonyms: cytochrome c oxidase activity
Parent terms: is a electron transfer activity; is a proton transmembrane transporter activity; is a oxidoreduction-driven active transmembrane transporter activity; is a oxidoreductase activity, acting on a heme group of donors; is a active monoatomic ion transmembrane transporter activity
